# Major island of Calleja

Organism: Mus musculus
Source: Enrichr library Allen Brain Atlas
Set type: genes expressed above or below the brain average in a brain structure
Resource: http://www.brain-map.org/

Up-regulated or higher (301):
Abcc6 Abl2 Acot2 Adam12 Adcy5 Adora2a Agbl2 Agrp Akap7 Alcam Anks4b Anxa9 Hap1 Apex2 Arhgap27 Arhgap28 Arhgap42 Arid3b B3gnt2 B4galt4 Bcl11b Bloc1s2 C11ORF96 C12ORF60 C14ORF80
C16ORF72 C19ORF24 C1ORF146 C1ORF64 C1qtnf3 C20ORF141 C2cd2l C6ORF15 C9ORF116 Ca11 Cacna2d3 Calhm4 Cpb1 Cartpt Cbr4 Ccdc6 Ccnk Cd37 Cd79b Cdh8 Cdk5rap3 Cebpe Chmp1b Chn2 Chrm4
Chrna2 Chst7 Ckap2 Clip4 Cltrn Cntnap2 Col11a1 Col11a2 Col6a1 Crisp2 Crybg3 Cspp1 Csrnp3 Dcx Ddx5 Dgat2 Dgkb Drd1 Drd2 Drd3 Ecel1 Efhc2 Ehmt1 Elfn1 Elmo1
Erap1 Erg Ets2 Evpl Evx1 Exoc3l2 Fam114a2 Fgf6 Fig4 Flrt3 Furin Gabrg3 Gad1 Gad2 Galnt13 Gapdh Gbx1 Gdpd4 Gfra1 Gjd4 Glp1r Glt6d1 Gnal Gnb3 Gng7
Gnrh1 Gpr149 Gpr6 Gpr83 Gpr88 Gprin3 Gramd2b Grk1 Grm7 Gucy1a1 Hao2 Hmgn1 Hnrnph1 Hoxa10 Hsd11b1 Htatsf1 Inf2 Insrr Insyn2a Isl1 Isyna1 Ivns1abp Kazn Kcna4 Kcna5
Kcnab1 Kcng3 Kcnip2 Kcnk16 Kcnn3 Kcnq5 Kdm5a Khdrbs2 KIAA1024L Klhl29 Klhl7 Krt15 Krt7 Lancl1 Lats2 Lgals12 Lhx6 Lingo3 Lmod3 LOC100506944 LOC728392 Lrrc38 Lypd1 Lypd6 Map3k11
Mchr1 Med16 Meis2 Mesp1 METTL2A MGC50722 Mid2 Mnx1 Mzf1 Neto1 Neu3 Ngfr Nherf1 Npas2 Nprl3 Nrg2 Ntn1 Ntrk1 Nts Ocln Oprd1 Optc Or10j5 Or2c1 Or2v2
Pcdh8 Pcdhga10 Pde10a Pde7b Pdgfc Pdyn Peg10 Penk Piwil2 Pla2g4f Pmm2 Pou3f4 Ppig Ppp1r1b Ppp1r2 Ppp1r9a Prkch Prok2 Prpf38b Ptpn5 Rab40b Rab44 Rab4b Rabif Rad51c
Rap1gap Rarb Rbbp6 Rgs9 Rhbdl3 Rhbg Ric8b Rnasel Rnf20 Robo1 Rps6ka2 Rragd Rreb1 Rsph6a S100pbp S1pr3 Sebox Serpina9 Serpinb2 Sertad4 Sesn3 Sf3b1 Sgcd Sgcz Sgo2a
Sh2d5 Shisa9 Sipa1l1 Sirt1 Six3 Slc10a4 Slc18a3 Slc22a15 Slc24a4 Slc32a1 Slc35d3 Smpd3 Snx25 Socs3 Sox12 Spag11b Sphk2 Spock3 Ssbp4 Stard5 Stk36 Stra6 Strn Styxl2 Sulf2
Syt4 Sytl5 Tac1 Tac2 Tacr1 Tbc1d10c Tbx2 Tbxa2r Tex22 Tff3 Tgds Thsd7b Tial1 Tiam2 Tifa Tll2 Tm4sf20 Tmc7 Tmem179b Tmod1 Tomm70a Top2a Tpo Traip Trhr
Trpc4 Tsc22d1 Tspan11 Unc79 Upb1 Usp27x Usp30 Usp37 Utrn Vwa5a Wbp1 Wdfy3 Wfdc9 Wfs1 Wnt16 Wnt2 Xpr1 Xrn2 Zbtb20 Zdbf2 Zfp385b Zfp775 Zic5 Zkscan14 ZNF627
Zswim6

Down-regulated or lower (300):
Abcc1, Acaca, Acp3, Adamts13, Adamtsl4, Adora1, Aff1, Aire, Alkbh2, Ankrd33, Apba1, Arap1, Arrdc2, Asb13, Atp4a, Bcdin3d, Bmp2k, Btbd1, C11ORF63, C12ORF29, C12ORF66, C16ORF70, C16ORF93, C1ORF159, C1ORF194,
C1ORF210, C1ORF74, C2cd3, C2ORF61, C4ORF19, C7ORF55, C8ORF82, Carmil2, Ccdc13, Ccdc22, Ccdc68, Cd40, Cd70, Cdh26, Cdk5, Cdr2, Cela2a, Cep350, Cetn1, Chchd5, Chdh, Clk3, Cmtm3, Cndp2, Coq10a,
Cox17, Coxfa4l2, Crisp1, Crppa, Csad, Csrp3, Ctbs, Dapl1, Ddx11, Ddx56, Dennd4c, Dexi, Dhx29, Dnai1, Doc2a, Dock7, Dpy19l2, Drg2, Edem3, Edf1, Eef1d, Efr3a, Ei24, Eloa, Elovl2,
Elp4, Emilin2, Eml2, Eppk1, Eral1, Erp27, Etnk2, Exosc4, Fabp6, Fam171a2, Fam178b, Fam78a, Fat1, Fbln5, Fbxl9, Fbxo2, Fbxo43, Foxn2, Foxo4, Frmpd1, Fzd5, Gal3st4, Gale, Galk2, Ghsr,
Gins4, Gle1, Gpatch2, Greb1, Gsto2, Gtpbp3, Guca1a, Guca2b, H2aj, Haus3, Hdac7, Hes2, Hnf1b, Hoga1, Hoxd12, Hsd11b2, Hsh2d, Hspb3, Htra2, Idi1, Ifi35, Il36g, Iqub, Itih4, Itpkb,
Jaml, Kdm4c, KIAA0430, KIAA1407, Kif26b, Klb, Kpna3, Krt31, Krt32, Lcat, Lig3, Lin54, LOC100652824, Loxl2, Lrg1, Lrp3, Lrrn4cl, Lsm14b, Lsm5, Mageb18, Magee2, Map3k15, Mapkapk3, Mlycd, Mmaa,
Mpl, Mpp4, Mrps24, Mrps34, Mtpap, Mybphl, Naa20, Nanog, Nfic, Nme8, Nmnat1, Npbwr1, Npnt, Nqo2, Nr2f1, Nsrp1, Nucb1, Nudt12, Oas3, Obscn, Otor, Otud7b, Ovch2, Papolb, Pard6a,
Parp10, Pars2, Pdcd11, Pdcd2, Pdilt, Phex, Phpt1, Pias3, Pklr, Pla2g7, Plcz1, Plekho1, Plk1, Pofut1, Poglut1, Pon2, Ppat, Ppp1r14d, Pram1, Prdx4, Prkaa1, Prrg1, Prss12, Prss58, Psd4,
Psmb3, Ptgir, Ptgis, Pudp, Pus7l, Pxn, Rabep2, Rabl2, Rara, Rbfa, Rbm38, Rbmx, Rfc3, Rgp1, Rgs18, Rgs6, Rhbdf2, Rmi1, Rpgrip1l, Rpl27, Rsrc1, Sack1e, Sash3, Scel, Scin,
Sdhaf4, Sec16b, Septin5, SERHL2, Serpinc1, Sgcg, SI, Slc16a1, Slc27a3, Slc41a2, Snap91, Spa17, Spdya, Srp19, Srsf9, St3gal6, Stap2, Stat5a, Stil, Stk31, Stk38l, Stmn3, Stoml3, Surf2, Susd3,
Svil, Syap1, Synrg, Tbc1d22a, Tbl1xr1, Tcaf2, Tcf23, Tekt5, Terf2ip, Tgif1, Tgif2, Timm17b, Tle6, Tln2, Tlr1, Tmem106a, Tmem60, Tmem62, Tmem63b, Tnmd, Trdn, Trim28, Trim36, Trim38, Triobp,
Tsen2, Ttbk1, Ttc16, Ttc22, Ttll7, Tubb1, Tubd1, Uba3, Ubac1, Ugt2a3, UGT2B7, Ulk4, Upp1, Urb2, Usp18, Usp26, Vwa5b1, Yeats2, Yeats4, Zc3h8, Zdhhc12, Zfp2, Zfp512, Zfp609, Zkscan6
